Organism: Gallus gallus
Source: miEAA, GO Annotations indirect mature

microRNAs (2):
- gga-let-7a-5p
- gga-let-7b

microRNA set: RNA binding (GO:0003723)
